Organism: Danio rerio
Source: Alliance of Genome Resources disease annotations
Evidence codes: IEA electronic annotation

Associated genes (4):
- apoa4a (apolipoprotein A4 a): implicated via orthology, IEA based on APOA4 (Hsa)
- apoa4b.1 (apolipoprotein A4 b, tandem duplicate 1): implicated via orthology, IEA based on APOA4 (Hsa)
- apoa4b.2 (apolipoprotein A4 b, tandem duplicate 2): implicated via orthology, IEA based on APOA4 (Hsa)
- apoa4b.3 (apolipoprotein A4 b, tandem duplicate 3): implicated via orthology, IEA based on APOA4 (Hsa)

Disease: autosomal dominant tubulointerstitial kidney disease 6
An autosomal dominant tubulointerstitial kidney disease characterized by the onset of slowly progressive chronic renal failure beginning in mid-to-late adulthood that has material basis in heterozygous mutation in the APOA4 gene on chromosome 11q23.
Identifier: DOID:0061121
Synonyms: ADTKD6; APOA4-related disorder
Parent terms: is a autosomal dominant tubulointerstitial kidney disease
